# channel activity

Organism: Schizosaccharomyces pombe
Source: Gene Ontology annotations
Aspect: molecular function
Evidence codes: IEA electronic annotation

Enables the energy-independent facilitated diffusion of a solute through a transmembrane aqueous pore or channel. Stereospecificity is not exhibited but this transport may be specific for a particular molecular species or class of molecules.

Genes annotated directly (1):
- SPOM_SPAC977.17 (MIP superfamily protein): enables, IEA

Further genes annotated to more specific terms (34):
- pkd2 (plasma membrane TRP-like calcium ion channel Pkd2)
- amf1 (transporter Amf1)
- tim11 (F0-ATPase subunit E)
- atp20 (F0-ATPase subunit G)
- SPOM_SPAC2G11.09 (Ca(2+) transporter)
- amt3 (plasma membrane ammonium transmembrane transporter Amt3)
- atp16 (F1-ATPase delta subunit atp16)
- atp7 (F0-ATPase subunit D)
- atp19 (F0-ATPase subunit K)
- msy1 (MS ion channel protein 1)
- atp4 (F0-ATPase subunit atp4)
- amt2 (plasma membrane ammonium transmembrane transporter Amt2)
- atp1 (F1F0 ATP synthase subunit alpha)
- atp5 (F0-ATPase delta subunit atp5)
- msy2 (MS ion channel protein 2)
- atp2 (F1F0 ATP synthase subunit beta)
- atp15 (F0-ATPase epsilon subunit Atp15)
- cch1 (calcium channel protein Cch1)
- atp8 (ATP synthase F0 subunit 8)
- rsn1 (Ca(2+) transporter Rsn1)
- bxi1 (BAX inhibitor family protein Bxi1)
- atp17 (F0-ATPase subunit F)
- atp6 (ATP synthase F0 subunit 6)
- SPOM_SPBC19C7.11 (ClC chloride channel)
- SPOM_SPAC24H6.13 (Ca(2+) transporter)
- amt1 (plasma membrane ammonium transmembrane transporter Amt1)
- SPOM_SPBC1652.02 (APC amino acid transporter)
- trp1322 (TRP-like ion channel protein)
- yam8 (plasma membrane stretch-activated calcium ion channel Yam8)
- atp18 (F0-ATPase subunit J)
- atp9 (ATP synthase F0 subunit 9)
- atp3 (F1-ATPase gamma subunit atp3)
- atp14 (F1-ATPase subunit H)
- por1 (voltage-dependent anion channel protein)

Identifier: GO:0015267
Synonyms: channel/pore class transporter activity; nonselective channel activity
Parent terms: is a passive transmembrane transporter activity
Child terms with annotated genes: monoatomic ion channel activity (30); ammonium channel activity (4); gated channel activity (10)
